PMC3145766-pone.0022856.s007.xlsx-Down-reg-overrep-bp-BINGO-Unnamed 182
Homo sapiens, Enrichr library Rummagene signatures

Study: PMC3145766
Set type: gene sets mined from supplementary tables of open-access papers
Resource: https://rummagene.com/

Labelled down (10):
DNAAF5 EGFR ETV4 MRPS15 MYO1C PAICS POGLUT3 RASSF7 RFC2 TAF15
